Rheumatic Heart Disease
Rattus norvegicus, miEAA, miRWalk Diseases mature

microRNAs (1):
rno-miR-328a-3p
